ABalpaappp
Caenorhabditis elegans, WormBase anatomy annotations

embryonic cell

Identifier: WBbt:0006171
Parent terms: is a embryonic cell

Genes expressed here (3):
- hcp-3 (Histone H3-like centromeric protein hcp-3): uncertain, WBPaper00005281
- elt-6 (Transcription factor elt-6): WBPaper00004833
- egl-18 (Putative transcription factor egl-18): WBPaper00004833

Genes expressed here: WBPaper00040986 (5):
- myrf-2 (Myelin regulatory factor homolog 2, N-terminal)
- R144.3 (C2H2-type domain-containing protein)
- rad-54.L2 (Helicase ARIP4;Helicase ATP-binding domain-containing protein)
- saeg-2 (Suppressor of activated egl-4 protein 2)
- zip-8 (bZIP transcription factor 8)
